# U2AF1

Organism: Homo sapiens
Source: miEAA, NPInter mature

microRNAs (90):
hsa-miR-212-5p hsa-miR-670-5p hsa-miR-449a hsa-miR-224-3p hsa-miR-4644 hsa-miR-302a-3p hsa-miR-93-3p hsa-miR-19b-1-5p hsa-miR-24-2-5p hsa-miR-21-3p hsa-miR-877-3p hsa-miR-6504-3p hsa-miR-520c-3p hsa-miR-185-3p hsa-miR-520a-5p hsa-miR-1283 hsa-miR-590-3p hsa-miR-3139 hsa-miR-373-3p hsa-miR-106b-3p hsa-miR-621 hsa-miR-522-3p hsa-miR-325 hsa-miR-665 hsa-miR-138-2-3p
hsa-miR-34c-5p hsa-miR-9-5p hsa-miR-302b-3p hsa-miR-377-3p hsa-miR-3166 hsa-miR-365a-3p hsa-miR-4304 hsa-miR-484 hsa-miR-342-3p hsa-miR-431-5p hsa-miR-29b-2-5p hsa-miR-708-3p hsa-miR-520b-3p hsa-miR-211-5p hsa-miR-149-3p hsa-miR-106a-3p hsa-miR-183-3p hsa-miR-133a-3p hsa-miR-129-2-3p hsa-miR-3064-3p hsa-miR-141-3p hsa-miR-4282 hsa-miR-582-3p hsa-miR-539-3p hsa-miR-200a-3p
hsa-miR-96-5p hsa-miR-182-3p hsa-miR-548c-3p hsa-miR-132-3p hsa-miR-4307 hsa-miR-526b-3p hsa-miR-92a-1-5p hsa-miR-372-3p hsa-miR-219a-5p hsa-miR-28-3p hsa-miR-606 hsa-miR-302d-3p hsa-miR-520d-5p hsa-miR-1251-5p hsa-miR-4735-5p hsa-miR-578 hsa-miR-340-5p hsa-miR-922 hsa-miR-374b-3p hsa-miR-4253 hsa-miR-449b-3p hsa-miR-136-3p hsa-miR-296-3p hsa-miR-216a-3p hsa-miR-938
hsa-miR-452-3p hsa-miR-519d-3p hsa-miR-9-3p hsa-miR-20b-3p hsa-miR-186-3p hsa-miR-22-3p hsa-miR-299-3p hsa-miR-302e hsa-miR-29b-1-5p hsa-miR-10a-3p hsa-miR-520e-3p hsa-miR-1271-3p hsa-miR-133b hsa-miR-4782-5p hsa-miR-204-5p
